Organism: Homo sapiens
Source: Probes & Drugs

Targets (20):
- HDAC1 (histone deacetylase 1): cellular pActivity 6.94
- HDAC2 (histone deacetylase 2): cellular pActivity 6.87
- HDAC3 (histone deacetylase 3): cellular pActivity 6.62
- HDAC6 (histone deacetylase 6): cellular pActivity 6.86
- HDAC8 (histone deacetylase 8): cellular pActivity 5.67
- TUBA1A (tubulin alpha 1a): biochemical pActivity 5.39
- TUBA1B (tubulin alpha 1b): biochemical pActivity 5.39
- TUBA1C (tubulin alpha 1c): biochemical pActivity 5.39
- TUBA3C (tubulin alpha 3c): biochemical pActivity 5.39
- TUBA3E (tubulin alpha 3e): biochemical pActivity 5.39
- TUBA4A (tubulin alpha 4a): biochemical pActivity 5.39
- TUBB (tubulin beta class I): biochemical pActivity 5.39
- TUBB1 (tubulin beta 1 class VI): biochemical pActivity 5.39
- TUBB2A (tubulin beta 2A class IIa): biochemical pActivity 5.39
- TUBB2B (tubulin beta 2B class IIb): biochemical pActivity 5.39
- TUBB3 (tubulin beta 3 class III): biochemical pActivity 5.39
- TUBB4A (tubulin beta 4A class IVa): biochemical pActivity 5.39
- TUBB4B (tubulin beta 4B class IVb): biochemical pActivity 5.39
- TUBB6 (tubulin beta 6 class V): biochemical pActivity 5.39
- TUBB8 (tubulin beta 8 class VIII): biochemical pActivity 5.39

Compound: TH-6
